Organism: Homo sapiens
Source: Harmonizome dataset GO Biological Process Annotations 2015
Set type: biological process

Genes (12):
- AXL (AXL receptor tyrosine kinase)
- FLT3LG (fms related receptor tyrosine kinase 3 ligand)
- GAS6 (growth arrest specific 6)
- IL15 (interleukin 15)
- IL21 (interleukin 21)
- PGLYRP1 (peptidoglycan recognition protein 1)
- PGLYRP2 (peptidoglycan recognition protein 2)
- PGLYRP3 (peptidoglycan recognition protein 3)
- PGLYRP4 (peptidoglycan recognition protein 4)
- STAT5A (signal transducer and activator of transcription 5A)
- STAT5B (signal transducer and activator of transcription 5B)
- ZBTB1 (zinc finger and BTB domain containing 1)

Gene list: regulation of natural killer cell differentiation
Any process that modulates the frequency, rate or extent of natural killer cell differentiation. (Gene Ontology, GO_0032823)
Link: http://amigo.geneontology.org/amigo/term/GO:0032823
